Gene list: PMC2810306-1471-2164-10-613-S2.XLS-Down In Late stage-Ensembl
Species: Homo sapiens
Database: Enrichr library Rummagene signatures
Study: PMC2810306
Set type: gene sets mined from supplementary tables of open-access papers
Resource: https://rummagene.com/

Labelled down (13):
- ABCB11 (ATP binding cassette subfamily B member 11)
- ARHGEF7 (Rho guanine nucleotide exchange factor 7)
- ATP10A (ATPase phospholipid transporting 10A (putative))
- BLTP3B (bridge-like lipid transfer protein family member 3B)
- GREB1 (growth regulating estrogen receptor binding 1)
- KBTBD7 (kelch repeat and BTB domain containing 7)
- KIF21A (kinesin family member 21A)
- LMNTD1 (lamin tail domain containing 1)
- LSM11 (LSM11, U7 small nuclear RNA associated)
- NUCKS1 (nuclear casein kinase and cyclin dependent kinase substrate 1)
- RBM24 (RNA binding motif protein 24)
- TMEM101 (transmembrane protein 101)
- USP34 (ubiquitin specific peptidase 34)
